# Heteroxanthine

Organism: Homo sapiens
Source: Probes & Drugs

Targets (4):
- GDA (guanine deaminase): biochemical pActivity 5.26
- ADORA1 (adenosine A1 receptor): biochemical pActivity 4.48
- ADORA2A (adenosine A2a receptor): biochemical pActivity 4.23
- ADORA2B (adenosine A2b receptor): biochemical pActivity 4.23
